Organism: Homo sapiens
Source: ChEA3 tissue library, upper GI
Content: genes co-expressed with the factor in samples of this tissue

Co-expressed genes (300):
KLHL14, MTCYBP3, RPL7AP65, VN1R80P, RP11-467J12.3, SLC4A1APP2, PAIP1P1, ZSWIM5P2, RP11-326C3.16, GGN, PPIAP6, RAC1P4, OR10AA1P, RP1-228P16.7, RP11-578F21.1, NPM1P13, GAPDHP44, RP11-158M2.6, AC010150.1, RP11-1281K21.10, AC004938.5, SOX17, PCP2, CTD-2063L20.1, RPL18AP8,
RPL30P11, NBPF13P, RP1-190J20.2, BBOX1, AP000281.1, RP11-503N18.5, CATSPERE, CARD10, RP11-347C18.1, MRPL49P1, CCDC121, RP11-886H22.1, ZNF175, IRF7, SMIM30, CACNG2, ACVR1C, AC073900.4, ZNF780B, FTLP10, NMNAT2, MAP3K19, IPMK, HIGD2B, CH17-39B16.1,
MPZL1, TNRC18P3, RNF180, NUP62CL, ZBTB26, MINAR1, WDR97, AC113404.1, RP11-552E4.3, FOXF1, STKLD1, UBOX5, MMGT1, KCNJ5, BTBD8, RP11-589M4.4, SBK1, GEMIN2, HTR1E, RPSAP73, ADCY8, MTND2P16, HLA-F, ZFP91-CNTF, DSC1,
OR7E162P, GABRA2, ACSBG2, RPL23AP24, GOLGA8R, FBXO40, RP3-340B19.2, GSTA9P, RP11-120J4.1, ANKRD53, FAM174A, TUBE1, AP000354.2, ZNF92, DNAJC19, NUDT14, HORMAD1, RP4-595K12.2, HBS1L, GLP1R, WFIKKN1, FAM187A, NPM1P39, NAGA, SLC25A27,
RP11-114H23.3, GCK, RP11-327P2.7, ZNF558, CYLC2, ENAM, POFUT3, BTF3L4, RBMY2FP, PSMB6, ZCCHC3, TTF1, BORCS8, TRMT10A, NRN1, MRPL19, GAD2, TMEM131L, AC019109.1, MAST1, RP11-12A20.7, RPL39P38, PRSS50, ALOX15, CEP128,
OR7A17, GPC4, RNF214, AC098614.1, IRAK1BP1, LTBP3, TSPOAP1, TMCO5B, PSMB4, HMGB1P11, ZBTB42, RPL21P44, RNF182, RP11-561B11.2, RP11-33B1.1, UBXN11, ASAH2, SEC14L4, PLEKHG7, AOX2P, MORN2, NUDT13, MYOCD, GRID2, RP11-333A23.1,
ZNF717, ZNF876P, SAXO2, RPS4XP1, C1orf87, PAX3, MYO16, PTCD2, SRRM3, TRAF5, CIMAP3, PLCXD3, CH17-13I23.1, ZWILCH, SLC35G1, ATE1, DDX10P1, UQCC5, ZSWIM4, DTX4, CTD-2510F5.6, TEKT4P2, VSNL1, AC079922.2, WIF1,
RP11-365O16.5, MYRFL, CD180, PLA2G7, KCTD14, MTCP1, HAPLN1, RPH3A, MPHOSPH6, PKHD1, TNIK, CTSO, SEMA3A, ENTREP1, PROP1, INPP4A, RP13-177J6.3, CCDC13, RPS20P1, SHFL, NUPR1, POU2AF1, MCIDAS, ANP32CP, SLC51B,
ZNF740, RPL3P8, CENPS-CORT, TMPRSS13, SLC45A1, MAGI3, ZNF724, ZNF135, RP11-215P8.1, RBM24, TRPM1, PIPSL, LRRC4B, C8orf34, RP11-123M21.2, AMZ2P1, UBA52, ILDR2, XKR8, RP3-348I23.3, RP11-781E19.1, LRRC18, SAMD15, SLC27A3, FAM174C,
TERF1, RBMS3, SYT5, P4HA2, DNAAF9, RPL23AP16, NUDCD3, SLA2, GPR88, KRT8P37, ROR1, RPL23AP41, ELL3, ZIK1P1, HSPB2, ZNF585B, PMP2, CTD-2574D22.6, ZNF155, DDX3P1, RORA, KCNQ3, NKIRAS1, PTGFR, AKR1B10P2,
AL353662.1, COL21A1, LSM3P4, CIMIP5, RPL7P18, PDZD11, KIF24, C4orf46, POM121L1P, MFAP1, IRF2BP1, ADGRF2P, WNK3, ELN, NEO1, PABPC1L2A, CTC-281F24.3, CIMIP6, ENOPH1, HLA-V, XXBAC-B476C20.10, SLC12A5, PLPPR1, CD300E, NREP,
HERC3, ARLN, TRAPPC1, SLC2A9, SMPD4P1, PLCXD2, KDSR, HSPA2, CBR4, RP11-128B16.5, CGRRF1, AC079753.4, MTND5P10, VSIG8, NACA4P, RPL12P6, THOP1, EIF3EP1, SRP68, PCDHB2, ERCC1, KANSL1, IQCF1, MORN1, RP11-82O19.2

Transcription factor: PRDM10 (PR/SET domain 10)
